# abnormal B cell apoptosis

Organism: Mus musculus
Source: Mouse Genome Informatics, Mammalian Phenotype annotations of single-gene genotypes

change in the timing or the number of B cells undergoing programmed cell death

Genes whose perturbation gives this phenotype (2):
- Casp2 (caspase 2): Casp2<tm1Yuan>/Casp2<tm1Yuan> PMID:9573047
- Blnk (B cell linker): Blnk<tm1Dkit>/Blnk<tm1Dkit> PMID:16481047

Further genes annotated to more specific terms (46):
Fas, Nfkbia, Peli1, Myc, Igh, Zfp574, Cxcl12, Otud7b, Spib, Cxcr4, Smad3, Pkn1, Pou2af1, Sppl2a, Prkcd, Fcgr2b, Smad7, Igha, Stat6, Ptpn22, Faim, Bcl2l11, Adgrg3, Micu1, Bcl2,
Tlr7, Rarres1, Nr4a1, Fam72a, Plcg2, Dusp4, Fnip1, Terc, Sh3bp2, Mirc1, Tlr2, Syk, Ets1, Cd22, Gt(ROSA)26Sor, Birc3, Parp14, Sfn, S1pr2, Nfkbid, Bmf

Identifier: MP:0008781
Synonyms: abnormal B lymphocyte apoptosis; abnormal B-cell apoptosis; abnormal B-lymphocyte apoptosis
Parent terms: is a abnormal apoptosis; is a abnormal B cell physiology
Child terms with annotated genes: increased B cell apoptosis (30); decreased B cell apoptosis (13); abnormal activation-induced B cell apoptosis (5)
